# PMC4450512-elife07186s003.xlsx-4hrFGF-FGF-LY Up

Organism: Homo sapiens
Source: Enrichr library Rummagene signatures
Set type: gene sets mined from supplementary tables of open-access papers
Resource: https://rummagene.com/

Labelled up (80):
- ETV5 (ETS variant transcription factor 5)
- VASN (vasorin)
- ROCK2 (Rho associated coiled-coil containing protein kinase 2)
- SDC4 (syndecan 4)
- HBEGF (heparin binding EGF like growth factor)
- NXPH3 (neurexophilin 3)
- KIF2A (kinesin family member 2A)
- CCNYL1 (cyclin Y like 1)
- IFFO2 (intermediate filament family orphan 2)
- LIF (LIF interleukin 6 family cytokine)
- SLC25A30 (solute carrier family 25 member 30)
- RIN1 (Ras and Rab interactor 1)
- F2R (coagulation factor II thrombin receptor)
- RASA3 (RAS p21 protein activator 3)
- RAP1GAP2 (RAP1 GTPase activating protein 2)
- DUSP6 (dual specificity phosphatase 6)
- TBC1D1 (TBC1 domain family member 1)
- SOCS6 (suppressor of cytokine signaling 6)
- NT5DC3 (5'-nucleotidase domain containing 3)
- DMP1 (dentin matrix acidic phosphoprotein 1)
- SOWAHC (sosondowah ankyrin repeat domain family member C)
- HIVEP2 (HIVEP zinc finger 2)
- SNX9 (sorting nexin 9)
- EREG (epiregulin)
- ITGB3 (integrin subunit beta 3)
- NFE2L2 (NFE2 like bZIP transcription factor 2)
- TNFAIP2 (TNF alpha induced protein 2)
- SPRY2 (sprouty RTK signaling antagonist 2)
- SRXN1 (sulfiredoxin 1)
- CCNYL3 (cyclin Y like 3 (pseudogene))
- EEA1 (early endosome antigen 1)
- DUSP5 (dual specificity phosphatase 5)
- ANGPTL4 (angiopoietin like 4)
- PLAT (plasminogen activator, tissue type)
- FKBP5 (FKBP prolyl isomerase 5)
- NFKBIZ (NFKB inhibitor zeta)
- SH3RF1 (SH3 domain containing ring finger 1)
- TTC9 (tetratricopeptide repeat domain 9)
- PRKCA (protein kinase C alpha)
- EGR3 (early growth response 3)
- SEMA7A (semaphorin 7A (JohnMiltonHagen blood group))
- KLF10 (KLF transcription factor 10)
- EHD4 (EH domain containing 4)
- SERPINB2 (serpin family B member 2)
- EGR1 (early growth response 1)
- NIPAL1 (NIPA like domain containing 1)
- ANKRD28 (ankyrin repeat domain 28)
- IL17RA (interleukin 17 receptor A)
- ZNF697 (zinc finger protein 697)
- SYNE3 (spectrin repeat containing nuclear envelope family member 3)
- PPM1J (protein phosphatase, Mg2+/Mn2+ dependent 1J)
- PTPN12 (protein tyrosine phosphatase non-receptor type 12)
- SPHK1 (sphingosine kinase 1)
- PDK4 (pyruvate dehydrogenase kinase 4)
- GCNT4 (glucosaminyl (N-acetyl) transferase 4)
- JUN (Jun proto-oncogene, AP-1 transcription factor subunit)
- ARID5A (AT-rich interaction domain 5A)
- TP53BP2 (tumor protein p53 binding protein 2)
- FAM110C (family with sequence similarity 110 member C)
- KCNK3 (potassium two pore domain channel subfamily K member 3)
- ADAM19 (ADAM metallopeptidase domain 19)
- DOCK5 (dedicator of cytokinesis 5)
- CAMK1D (calcium/calmodulin dependent protein kinase ID)
- HOMER1 (homer scaffold protein 1)
- PLPP3 (phospholipid phosphatase 3)
- ETV1 (ETS variant transcription factor 1)
- SOCS5 (suppressor of cytokine signaling 5)
- TCIM (transcriptional and immune response regulator)
- CTTNBP2NL (CTTNBP2 N-terminal like)
- UGDH (UDP-glucose 6-dehydrogenase)
- NOL8 (nucleolar protein 8)
- SIPA1L2 (signal induced proliferation associated 1 like 2)
- FOSB (FosB proto-oncogene, AP-1 transcription factor subunit)
- HIVEP3 (HIVEP zinc finger 3)
- BRINP1 (BMP/retinoic acid inducible neural specific 1)
- BDP1 (BDP1 general transcription factor IIIB subunit)
- DUSP4 (dual specificity phosphatase 4)
- EMP1 (epithelial membrane protein 1)
- CCNYL2 (cyclin Y like 2 (pseudogene))
- PTPN13 (protein tyrosine phosphatase non-receptor type 13)

Study: PMC4450512
